microRNA set: EIF1AD
Species: Homo sapiens
Database: miEAA, NPInter mature

microRNAs (24):
- hsa-miR-1229-3p
- hsa-miR-1285-3p
- hsa-miR-130b-3p
- hsa-miR-135a-3p
- hsa-miR-138-2-3p
- hsa-miR-2054
- hsa-miR-3133
- hsa-miR-3149
- hsa-miR-3153
- hsa-miR-3162-5p
- hsa-miR-330-3p
- hsa-miR-34a-3p
- hsa-miR-34c-3p
- hsa-miR-4263
- hsa-miR-449a
- hsa-miR-449b-3p
- hsa-miR-495-3p
- hsa-miR-508-3p
- hsa-miR-520f-3p
- hsa-miR-532-3p
- hsa-miR-612
- hsa-miR-766-3p
- hsa-miR-877-3p
- hsa-miR-93-3p
